Organism: Homo sapiens
Source: Harmonizome dataset CTD Gene-Disease Associations
Set type: disease
Association: gene-disease associations by manual literature curation
Measurement: association by literature curation

Genes (433):
PTH, CASR, POMC, IL6, BCL2, TNF, VEGFA, ABCB1, JUN, CXCL8, CASP3, MAPK14, FAS, IFNG, AKT1, MAPK1, TP53, ABCC3, TGFB1, VIM, MCL1, BCL2L1, ALDH1A1, CAT, SPP1,
PTGS2, ABCG2, DDIT3, GADD45A, PTGS1, ABCC4, ABCC2, MAPK3, RB1, CCN1, CDKN1A, HMOX1, MYC, VDR, CCL2, BAX, IGF1, IL1B, MGP, DUSP1, PARP1, CDKN1B, CP, TYMP, SPARC,
CASP9, EGR1, CYP2C9, ABCC1, CDKN2A, CYP3A5, IER3, H2AX, PLAT, SOD2, MDM2, ID2, B2M, CDH1, CASP8, TNNI3, HMGB1, GSTM1, TXNRD1, CYP3A4, TYMS, FOS, IGFBP5, GADD45G, SERPINE1,
NFKBIZ, HSPD1, TNFSF11, LDHA, IL10, CYP1A1, CCND1, CDK1, NGF, THBS1, PON1, FOSL2, TXNIP, CCND3, KAT2B, FGFR3, GSTO1, RRAS2, CDC42, BIRC5, EGFR, CEBPB, MMP2, TGFB2, EIF4EBP1,
EIF4A2, F8, RAMP1, TNFAIP6, SGK1, RAPGEF3, GHR, TNFSF10, HSPB1, LCN2, CTSB, COL1A1, BTG1, CD14, MCM2, CTSD, RPS6KB1, CCNA2, TNFRSF10B, MVP, CASP1, TNFRSF12A, CDK2, PRLR, EOMES,
SLC16A1, ATF3, REN, BMP4, RELA, ICAM1, CREBBP, ETS2, GPX1, RASSF1, GSTT1, WNK1, MGAT2, TGFBR2, AGT, CASP6, GLUL, NUP153, MMP1, CTNNB1, CXCL1, GPX2, CXCL2, ADM, BAD,
G6PD, TIMP1, TGFA, IL4, DUSP6, STAT1, BCL2L11, CLU, HRAS, PSIP1, CAPN2, UGDH, ANXA1, NFKBIA, MGST1, SLC20A1, PPP1R15A, EZR, EDNRB, BMP1, SESN2, SAT1, CCNB1, MCM4, HSPA1A,
VCAM1, CD38, MSH2, POR, CXCL10, FST, IGKC, E2F1, CCNE1, SP1, ABCA6, UNG, SLC22A5, CCNG2, ATM, EGF, C3, PCNA, PMAIP1, PRL, CD44, GCLC, GSTA2, IGF1R, CYP24A1,
S100A4, KLF4, STAT3, SQSTM1, SOX6, CXCL12, FN1, IL2, CITED2, NRP1, UBE2C, ACKR3, ELF3, EDN1, UGT1A1, CDH2, HSPE1, LMCD1, SRM, SFXN3, TNFRSF19, CALB1, BGLAP, CCNE2, BAG1,
IGFBP3, SAA1, ABCA1, BMP2, ABCB4, GEM, ACIN1, IL23A, GSTZ1, SLC2A2, TNFRSF1A, GSTM2, ITGA2, SERPINE2, G6PC1, NEDD4L, GSK3B, NOS3, SLPI, NOS2, SLC2A1, PIK3R1, FGF9, LYN, S100A11,
ATP7A, HSPA8, PPARG, CCN2, RRAD, CALR, CD36, BNIP3, ATP2B1, FHL1, PLA2G4A, CDCA3, ECI1, CD3G, GSR, STMN1, S100A8, MAPK8, TNFRSF11B, GJA1, CDC20, EPO, EPHX2, RARA, ANXA2,
PTK2, APEX1, KRT18, ID3, ACTA1, ELK3, FASLG, NR3C1, ANXA5, CDK2AP2, GADD45B, PON2, MAP2K2, PRDX1, ADA, TAF9B, ASNS, CDC42EP3, ERRFI1, SESN1, DNMT1, IRS1, CHAC1, SOX4, ODC1,
FBXO9, ITGAM, MYL9, CCNB2, PDIA4, PARD3, S100A10, GPX3, LYPLA1, CPD, HERPUD1, BAK1, SPHK1, ARHGEF3, CADPS2, CD55, ARHGAP18, TANK, DUSP5, EP300, GSTP1, PPP3CB, INHBE, RPA1, DTYMK,
NUDT7, SERPINH1, SLC30A1, P4HB, MGMT, BTG2, TCF3, PELI1, DMAC2L, H4C3, EIF2S2, ARHGEF7, BUB1, PDCD5, VDAC1, IL1A, ACTB, PRKAA1, PTP4A1, GCLM, ADAM8, MMD, MMUT, UGT1A6, CYP2E1,
CAV1, CYP2D6, PTGES, CXCL9, MCM5, TCF7L2, FANCG, RHEB, DDIT4, SLIT1, WDSUB1, UCP2, EIF3A, BIN1, MMP3, SERPINB2, MPO, RPA2, ABHD4, NASP, ATP1A1, HSP90AA1, COL1A2, NFIC, MKNK2,
PLK2, ALDH2, S100A6, BDNF, IFI30, ELL2, PPARA, NCOA1, LIF, GFAP, AKR7A3, FBXL3, G0S2, F2, MAP3K6, SLC23A2, NBN, HYOU1, REPS1, AMY1A, NELFA, NQO1, MSMO1, RAF1, TP53INP1,
PTPRD, DPYD, LMNA, KDR, RXRA, ACADM, SLC40A1, PDLIM7, ATP6V1A, MTOR, CCL11, A2M, CLTRN, SLC22A2, TMSB4X, ZFP36L2, IDI1, FMO1, MBP, DNAJB1, RHOB, RACK1, CD24, SMC2, PAFAH1B1,
F2R, IFITM1, FGFR1, PRKCA, ELF2, FLT1, TK1, SLC5A1

Gene list: Hypocalcemia
An abnormally decreased calcium concentration in the blood. (Human Phenotype Ontology, HP_0002901)
Link: http://ctdbase.org/detail.go?type=disease&acc=MESH:D006996
